# Norum disease

Organism: Homo sapiens
Source: Enrichr library Rare Diseases AutoRIF Gene Lists
Set type: genes associated with a disease
Resource: https://amp.pharm.mssm.edu/geneshot/

Genes (143):
ABCA1, ABCG1, ABCG4, ABCG5, ABCG8, ACAT2, ACE, ADORA1, ADRB2, AGT, ANGPTL3, ANGPTL4, APC, APOA1, APOA5, APOB, APOC2, APOC3, APOD, APOE, APOH, APOL1, APOM, APP, ARC,
ART1, ATP8B1, BCO1, BCO2, BCR, BOK, BRCA1, BRCA2, C3, C6, CAD, CAST, CBS, CCL2, CD14, CD36, CD4, CEACAM5, CETP, CHIA, CHST6, CLU, CTNS, CTSD, DBP,
DDIT3, DGAT2, DLK1, DLL1, DTNB, ERBB2, ERG, F2, FADS2, FAP, FAS, FER, FH, G6PD, GALE, GAPDH, GCAT, GPIHBP1, HMGCR, HMGCS1, HP, IL6, INS, IRS2, ITCH,
ITK, KIT, KRT12, KRT3, LAT, LCAT, LDLR, LDLRAP1, LIPC, LMF1, LOX, LPA, LPL, LRAT, LRP1, MARCO, MMUT, MPO, MUC1, MYH2, MYH3, NACA, NEB, NPC1, NPC1L1,
NPC2, NR1H3, OSBP, OSBPL8, PALM, PCSK9, PGC, PKD2, PLTP, PON1, PPARGC1A, PSAP, PTER, PTPN1, PTX3, RARA, REN, RHOA, RXRB, SAR1B, SCARB1, SCD, SLC4A11, SMPD1, SOAT2,
SPR, SPTLC2, SREBF1, SREBF2, SST, STAR, TACSTD2, TAT, TG, TGFBI, TLR4, TRIM63, TRPM2, TYR, UBC, UBIAD1, UCP1, UCP3
